LCLAT1
Homo sapiens, miEAA, NPInter mature

microRNAs (57):
- hsa-miR-105-3p
- hsa-miR-1236-3p
- hsa-miR-125a-3p
- hsa-miR-125b-1-3p
- hsa-miR-1275
- hsa-miR-1276
- hsa-miR-1287-5p
- hsa-miR-1303
- hsa-miR-132-3p
- hsa-miR-1323
- hsa-miR-141-3p
- hsa-miR-142-3p
- hsa-miR-1470
- hsa-miR-181a-2-3p
- hsa-miR-19b-1-5p
- hsa-miR-21-3p
- hsa-miR-214-3p
- hsa-miR-216b-5p
- hsa-miR-29b-2-5p
- hsa-miR-30a-3p
- hsa-miR-30b-3p
- hsa-miR-30c-1-3p
- hsa-miR-30d-3p
- hsa-miR-30e-3p
- hsa-miR-3115
- hsa-miR-3127-5p
- hsa-miR-3190-5p
- hsa-miR-3198
- hsa-miR-323a-3p
- hsa-miR-340-3p
- hsa-miR-383-5p
- hsa-miR-4272
- hsa-miR-4279
- hsa-miR-4294
- hsa-miR-4309
- hsa-miR-4319
- hsa-miR-515-3p
- hsa-miR-520a-3p
- hsa-miR-520g-3p
- hsa-miR-520h
- hsa-miR-548p
- hsa-miR-548q
- hsa-miR-548t-5p
- hsa-miR-548v
- hsa-miR-551b-3p
- hsa-miR-556-3p
- hsa-miR-561-3p
- hsa-miR-568
- hsa-miR-574-3p
- hsa-miR-587
- hsa-miR-629-3p
- hsa-miR-759
- hsa-miR-761
- hsa-miR-767-3p
- hsa-miR-769-3p
- hsa-miR-924
- hsa-miR-939-5p
